GO term: nucleotide-excision repair complex
Species: Bos taurus
Database: Gene Ontology annotations
Description: Any complex formed of proteins that act in nucleotide-excision repair.
Identifier: GO:0000109
Parent terms: is a nuclear protein-containing complex
Child terms with annotated genes: nucleotide-excision repair factor 1 complex (2); nucleotide-excision repair factor 3 complex (1); ERCC4-ERCC1 complex (3); XPC complex (3)
Aspect: cellular component
Evidence codes: IBA biological aspect of ancestor; IEA electronic annotation; ISS sequence or structural similarity

Genes annotated directly (2):
- ERCC1 (ERCC excision repair 1, endonuclease non-catalytic subunit): part of, IEA; ISS
- ERCC8 (ERCC excision repair 8, CSA ubiquitin ligase complex subunit): part of, IBA

Genes annotated directly: part of, IEA (4):
ERCC4 XPC CUL4A POLD1

Further genes annotated to more specific terms (4):
ERCC3, SLX4, RAD23B, CETN2
